Gene list: Monoclonal Gammopathy Of Undetermined Significance
Species: Homo sapiens
Database: Enrichr library PhenGenI Association 2021
Set type: genes mapped to variants associated with a trait
Resource: https://www.ncbi.nlm.nih.gov/gap/phegeni

Genes (11):
- TPM3P7 (tropomyosin 3 pseudogene 7)
- KIF3C (kinesin family member 3C)
- PDGFB (platelet derived growth factor subunit B)
- FUNDC2P4 (FUN14 domain containing 2 pseudogene 4)
- ULK4 (unc-51 like kinase 4)
- TBC1D27P (TBC1 domain family member 27, pseudogene)
- COTL1P1 (COTL1 pseudogene 1)
- LRRC34 (leucine rich repeat containing 34)
- DNAH11 (dynein axonemal heavy chain 11)
- TOM1 (target of myb1 membrane trafficking protein)
- ELL2 (elongation factor for RNA polymerase II 2)
